# abnormal dendritic cell differentiation

Organism: Mus musculus (genes given as human orthologs)
Source: Harmonizome dataset MPO Gene-Phenotype Associations
Set type: phenotype
Association: gene-phenotype associations from phenotyping studies of knockout mice
Measurement: association by various assays depending on phenotype

atypical production of or inability to produce a cell of hematopoietic origin, typically resident in particular tissues, specialized in the uptake, processing, and transport of antigens to lymph nodes for the purpose of stimulating an immune response via T cell activation (Mammalian Phenotype Ontology, MP_0008115)

Genes (14):
- AZI2 (5-azacytidine induced 2)
- BATF3 (basic leucine zipper ATF-like transcription factor 3)
- BCL11A (BCL11 transcription factor A)
- FCGR1A (Fc gamma receptor Ia)
- IL13 (interleukin 13)
- IL1RN (interleukin 1 receptor antagonist)
- IL4 (interleukin 4)
- JAK3 (Janus kinase 3)
- LILRB3 (leukocyte immunoglobulin like receptor B3)
- MYD88 (MYD88 innate immune signal transduction adaptor)
- RUNX3 (RUNX family transcription factor 3)
- TNFSF15 (TNF superfamily member 15)
- TRAF6 (TNF receptor associated factor 6)
- VDR (vitamin D receptor)

Link: http://www.informatics.jax.org/searches/Phat.cgi?id=MP:0008115
